SITE OF DOUBLE-STRAND BREAK
Homo sapiens, Enrichr library COMPARTMENTS Curated 2025

Set type: proteins located in a subcellular compartment
Resource: https://compartments.jensenlab.org/Search

Genes (93):
MRE11, ZGRF1, LRIF1, DGCR8, RNF169, UIMC1, AIM2, H2AX, IFFO1, SIRT7, CGAS, NABP2, TP53BP1, RPA4, SHLD1, TOPBP1, SHLD2, SMARCA5, DDB1, POLR1A, HUS1B, PARP3, ARPC4-TTLL3, PAXX, PHF1,
ACTR2, KAT5, SMARCAL1, MAD2L2, HUS1, WAS, RAD17, XRCC4, HELB, ARTN, PNKP, KDM4D, DYNLL1, NHEJ1, SLF1, PRPF19, SLF2, UFL1, POLH, TONSL, POLK, POLL, ARPC2, SMC5, INTS3,
MMS22L, ASF1A, LDLR, MBTD1, CHD1L, SMARCAD1, WDR70, RNF168, RAD51, WRAP53, RAD18, PARP1, NABP1, CNTD1, SAMHD1, EPC1, VCP, INIP, RNF138, RBBP8, STK38, SMCHD1, SETMAR, MDC1, SMC6,
ATM, TIMELESS, RNF8, APLF, RAD50, SIRT6, RPA3, PELI1, CYREN, RHNO1, ARPC1A, ARPC5, HTATSF1, ARPC3, GDNF, ACTR3, SHLD3, LMNA
